Progenitor cell, Subcutaneous adipose tissue
Mus musculus, CellMarker 2.0

Cell Ontology: CL:0011026
Papers: Asc-1 regulates white versus beige adipocyte fate in a subcutaneous stromal cell population. Nature communications 2021 (PMID 33707431)
Tissue: Subcutaneous adipose tissue
Condition: normal

Marker genes (2):
- Slc7a10 (solute carrier family 7 (cationic amino acid transporter, y+ system), member 10): reported as Asc-1; experiment (PMID 33707431)
- Fabp4 (fatty acid binding protein 4, adipocyte): experiment (PMID 33707431)
